Gene set: P2X purinoreceptor
Species: Homo sapiens
Database: Harmonizome dataset InterPro Predicted Protein Domain Annotations
Link: https://www.ebi.ac.uk/interpro/entry/IPR001429
Set type: protein domain
Association: protein-protein domain associations by sequence similarity to domain signatures
Measurement: association by computational motif search

Genes (7):
- P2RX1 (purinergic receptor P2X 1)
- P2RX2 (purinergic receptor P2X 2)
- P2RX3 (purinergic receptor P2X 3)
- P2RX4 (purinergic receptor P2X 4)
- P2RX5 (purinergic receptor P2X 5)
- P2RX6 (purinergic receptor P2X 6)
- P2RX7 (purinergic receptor P2X 7)
